Transcription factor: PPARG (peroxisome proliferator activated receptor gamma)
Species: Homo sapiens
Database: DoRothEA
Confidence scale: A (highest, curated) to E (lowest, predicted from motifs or co-expression)

Confidence A, negative mode of regulation (9):
- APOB (apolipoprotein B)
- APOBR (apolipoprotein B receptor)
- CCND1 (cyclin D1)
- EGFR (epidermal growth factor receptor)
- MMP9 (matrix metallopeptidase 9)
- MYC (MYC proto-oncogene, bHLH transcription factor)
- PTGS2 (prostaglandin-endoperoxide synthase 2)
- SLC2A4 (solute carrier family 2 member 4)
- TSHR (thyroid stimulating hormone receptor)

Confidence A, positive mode of regulation (32):
- CYP27A1 (cytochrome P450 family 27 subfamily A member 1)
- POU2F1 (POU class 2 homeobox 1)
- PTEN (phosphatase and tensin homolog)
- TNFRSF11B (TNF receptor superfamily member 11b)
- BCL2 (BCL2 apoptosis regulator)
- CDKN1A (cyclin dependent kinase inhibitor 1A)
- SERPINE1 (serpin family E member 1)
- GK (glycerol kinase)
- TP53 (tumor protein p53)
- DBI (diazepam binding inhibitor, acyl-CoA binding protein)
- ADIPOQ (adiponectin, C1Q and collagen domain containing)
- LPL (lipoprotein lipase)
- PLIN2 (perilipin 2)
- GSTA2 (glutathione S-transferase alpha 2)
- RARB (retinoic acid receptor beta)
- MMP1 (matrix metallopeptidase 1)
- RETN (resistin)
- ATP2A2 (ATPase sarcoplasmic/endoplasmic reticulum Ca2+ transporting 2)
- ABCG2 (ATP binding cassette subfamily G member 2 (JR blood group))
- CD83 (CD83 molecule)
- VLDLR (very low density lipoprotein receptor)
- SCARB1 (scavenger receptor class B member 1)
- CPT1B (carnitine palmitoyltransferase 1B)
- CD36 (CD36 molecule (CD36 blood group))
- UCP1 (uncoupling protein 1)
- NR1D1 (nuclear receptor subfamily 1 group D member 1)
- NR1H3 (nuclear receptor subfamily 1 group H member 3)
- FABP4 (fatty acid binding protein 4)
- PCK1 (phosphoenolpyruvate carboxykinase 1)
- ANGPTL4 (angiopoietin like 4)
- LIPE (lipase E, hormone sensitive type)
- SAT1 (spermidine/spermine N1-acetyltransferase 1)
